Set: Single hybrid motif
Species: Homo sapiens
Database: Harmonizome dataset InterPro Predicted Protein Domain Annotations
Link: https://www.ebi.ac.uk/interpro/entry/IPR011053
Set type: protein domain
Association: protein-protein domain associations by sequence similarity to domain signatures
Measurement: association by computational motif search

Genes (11):
DLAT, GCSH, ACACB, MCCC1, ABITRAM, DLST, PCCA, PC, DBT, PDHX, ACACA
